Organism: Xenopus laevis
Source: Gene Ontology annotations
Aspect: cellular component
Evidence codes: ISS sequence or structural similarity

Genes annotated directly (2):
- atr.L (ATR serine/threonine kinase L homeolog): is active in, ISS
- traip.L (TRAF interacting protein L homeolog): located in, ISS

Further genes annotated to more specific terms (23):
actr3.L actr3.S arpc1a.S arpc2.L arpc3.L arpc5.L arpc5l.L mre11.L nbn.L parp1.L parp3.L pnkp.S rad50.L rad50.S rnf138.S rnf168.L rnf8.L rnf8.S samhd1.L sirt7.L topbp1.L tp53bp1.L vcp.S

GO term: site of DNA damage
A region of a chromosome at which DNA damage has occurred. DNA damage signaling and repair proteins accumulate at the lesion to respond to the damage and repair the DNA to form a continuous DNA helix.
Identifier: GO:0090734
Parent terms: is a cellular anatomical structure; part of chromosome
Child terms with annotated genes: site of double-strand break (23)
